# liminal periaqueductal gray of m2

Organism: Mus musculus
Source: Enrichr library Allen Brain Atlas
Set type: genes expressed above or below the brain average in a brain structure
Resource: http://www.brain-map.org/

Up-regulated or higher (301):
Pafah1b3 Grem2 C9ORF9 Ppp6c Gsdme Ranbp6 Adgrf3 Ibsp Dgkq Maob Cbfb C2ORF40 Ccdc17 Usp29 Rps26 Pjvk Zcchc17 Sdad1 Cd300c Ndn Slc35e4 Myo15a Ggct Setx Hmga1
Tmem192 Ube3a Cfi Exd1 Gtpbp4 Rpl30 Gsto2 Cygb Rab34 Carmil3 Tubgcp3 C5ORF42 Ugdh Nbas Runx2 Klhl17 Ubqln2 Mpl Crebl2 Lrrc36 Icmt Brd1 Cubn Psmg1 Prkra
Abcb10 Gpat3 Ccl28 Hspa4l Asb4 Phb1 Cd46 Dll1 Zfp182 Tmx4 Npff Zcwpw1 Pcdhb16 Pigl Mybph Podxl2 Gch1 Tab1 Haus4 Disp1 Aldh1l1 Itgad Dgcr2 Mmp27 Pnkp
Gpt2 Bscl2 Dand5 Mknk1 Pcdhac1 Spg7 Nrsn2 Adss1 Clcnkb Msc Tfap2d Mvk Gtpbp8 Lpcat1 Sh2d7 Slc17a8 Castor2 Ltbp3 Wsb1 Vma12 Galntl5 Sgpp2 Elp3 Glra2 Bend6
Uck1 Rit2 Mrpl35 Zfp622 Sncg Lmln Cacna2d2 Ebf3 Hs6st2 Scarb2 Clrn3 Ddx19b Erp27 Shkbp1 Rasgrp2 C20ORF96 Cd36 Hao1 Dgcr8 Hcrtr1 Wwp2 Ak7 Hycc2 Nol7 Adam2
Brca2 C2ORF72 Pelo C1ORF52 Ubfd1 Rnd1 Msto1 Aff4 Aida Pip5kl1 Hpf1 Chaf1b Cd180 Tph2 Peg10 Doc2a Ece2 Tmem89 Dnhd1 Agr3 Xrra1 Scgb3a2 Lin28b Aldoc Hjurp
Drap1 Polr2m Ube2v2 Nbr1 Corin Col11a1 Dnajc27 D2hgdh Cdc7 Ttn Rab9b Ap2m1 C19ORF40 Zfp689 Ppil3 Tmx1 Rrm2b Phlpp2 Nsmaf Calcr Dennd4c Ftmt Rab43 Cul4b Vhl
Tprg1l Cabp4 Nmur2 Prmt2 Hspe1 Npas1 C9ORF117 Pcnp Zfp329 Adh4 Ccdc7a Pnoc Zfp628 ZNF773 Lrrc46 Cys1 Dach1 Bbs5 Vav2 Lrrc43 Rcan3 En1 Cnst Col4a2 Rhag
Cd83 Tcf7l2 Tmem209 Ascc3 Phox2a Akr1b10 Fabp1 Tmem154 Cdhr4 C22ORF23 Psmb7 Chat Vwa5b2 Ddc Rtkn2 Chd6 Agtr2 Penk Ddx55 Tmem39a Ncaph2 Rwdd2a Lims2 Atg16l2 Pmvk
Ascl1 Fam149a Kcnk9 Wdpcp Tm2d3 Ampd2 Nova1 Psme1 Hexim2 Lyzl4 Lrrc47 Rnh1 Cpne1 Galns Traf7 Gnai2 Rps11 Srpk3 Xpo6 C1ORF189 Rfxank Mapk15 Rps15a Maged2 Lrrtm4
Cxcl2 G6pc3 Kif18b Tmem67 Hjv Rpl12 Slc18a2 Rce1 Fam89a Cdhr2 Spin4 Trappc4 Plcxd3 Dmbx1 Lmo1 Odf4 Sh3bp5 Catsperg2 Invs Cldn7 Vps33b Rnd2 Fign Gpr174 Baiap3
Asl Ndufa6 Lipt1 Slc26a3 Th Dcaf4 Fbxo3 P2rx5 Nmrk2 Sat2 Trim66 Nsfl1c Eef1e1 Tonsl Or10q1 Clcn6 Slc6a4 Agrn Angptl4 Rfx7 Fam184a Stx17 Slc30a9 Poglut1 Klhdc10
Hdx

Down-regulated or lower (300):
Nmt2 Arhgap22 Pdzk1 Il20 Dek Adam20 Arhgap25 Ankrd2 Heatr6 Krt24 Cacfd1 Mzf1 Adam21 Itgae Il31ra Cwf19l1 Lzic Arpp19 Atp2c2 Gphb5 Bspry Dnaaf19 Alkbh1 Frat2 Nck1
Mfap4 Txndc2 Nasp Muc13 Mbl2 Fbxo6 Sycp2 Tssk3 Rpa3 C1ORF53 Adamts18 Lipf C1ORF210 Hoxd3 Nup210l C4ORF17 Dapl1 Snupn CYP4A22 Apof Lcn8 FAM90A1 Rala Itk Gdnf
Csf3 Tk1 Cgrrf1 Zfp518a Vwde Socs6 Ctsh Ccnb1 Arhgap6 Calml4 Pip Ugt2a3 Ubac1 Phf21b Commd1 Borcs5 Crip1 Rnf182 Tmt1b Dpep1 Umod C3ORF52 F10 Dhfr Tm4sf4
Foxr1 C11ORF91 INS Oplah Sec16b Col22a1 Pla2g3 Nanp Pdzrn3 Gdf9 Wdr41 Izumo1 Lclat1 Slc16a7 Fam76b Zbtb44 Nlrx1 Inhbc Hrh4 Pcdhb2 Prkaa2 Npbwr1 Fgf8 Stxbp2 Catsperb
Arf6 C1ORF106 Zbtb22 Hars2 Ripor3 Ccnd3 Gbp4 Rcc1 Kntc1 Oc90 Pard3b Kctd21 Cd5 Il17re Fahd1 Hgfac Prx Pcif1 Themis Fmo2 DAZ2 Fbxw4 Ccdc14 Nr2c2ap C19ORF25
MMP23B Pf4 Tmem164 TAS2R41 Emilin1 Insrr Trdn Gpr119 Rbp3 OR1S1 ZNF208 Plin1 Nrg4 Lrrc8e Wee2 Fbxo17 Qrfp LOC100129924 Lrrc30 Fam151b Stk3 Tab2 Orai3 Nkd1 Trim47
Brpf3 Ly6g5b Plec Pfas Rfesd Crispld1 Slc13a3 Itgb3 Slc46a1 Dctpp1 Ugt3a1 Zkscan17 Nmi Mpg Hbp1 Rtl3 Ccl22 Slc10a5 Hyal3 C14ORF79 Il18 Slc7a7 Spsb2 Dzip1l Dpagt1
Mrgprx3-ps Wdsub1 Agxt2 Acmsd Rrp36 Trpm6 Wrn Nudt13 Il5ra Megf6 Polr1f Yipf7 C12ORF65 Ifrd2 Lrp10 Sgce Tmem167 Xpa Tbx22 Sash1 Chrng CSHL1 C6ORF15 Faim Prkd3
Myoz1 Arhgap10 Fbp2 Cox7a1 UGT1A4 Fgf17 Nab1 Serpinb7 Pwp1 Cpb1 Llph Gabrp Smurf2 Ppfia2 Serp1 Kcnk15 Orc5 Cabp2 Ankrd22 Or51a7 Rpl3l Coro1a Dmrt3 CYP3A5 Mstn
Lect2 Sim1 Satl1 Scn5a Med6 C11ORF24 Sult1b1 G2e3 Dnase1l3 Mob1b Stt3b Ppat C1ORF74 Il17rd Hdac9 Ankdd1b Acot9 Nkain3 Foxf1 Tinagl1 Lyl1 Bche Mc1r Cripto Zbtb37
Lipg Acot1 Rnaseh2b Matn2 Mmp19 Ncf1 Apoa4 Pcdha2 Sp6 DUSP13 Pla2g15 Fscn3 Cd96 Gk Elovl7 Gck Wdr86 Sack1a Nedd1 Mei4 Mocs3 Hoxb3 Rem2 Pirb Kcns2
Bcl7c Slc6a19 Ccrl2 Ifit2 Lyrm2 Rcn3 Uqcrq Ifnk Tmem202 Tbc1d12 Zcchc3 C2ORF80 Asb17 Cuzd1 Styk1 Lrch4 Acer1 C1ORF54 Tas1r2 Isx Cinp Vrk2 Ddah2 Hsd3b1 Foxs1
